Compound: PD229870
Species: Homo sapiens
Database: Probes & Drugs

Targets (9):
- FBXO3 (F-box protein 3): biochemical pActivity 4.7
- RORC (RAR related orphan receptor C): biochemical pActivity 7.0
- NPSR1 (neuropeptide S receptor 1): biochemical pActivity 5.6
- PHKA2 (phosphorylase kinase regulatory subunit alpha 2): biochemical pActivity 4.8
- KDM4E (lysine demethylase 4E): biochemical pActivity 4.4
- MAPT (microtubule associated protein tau): biochemical pActivity 4.5
- POLB (DNA polymerase beta): biochemical pActivity 4.85
- KMT2A (lysine methyltransferase 2A): biochemical pActivity 4.4
- PAX8 (paired box 8): cellular pActivity 5.48
